Organism: Homo sapiens
Source: Rat Genome Database disease ontology annotations
Evidence codes: IAGP association of genotype and phenotype

Genes annotated directly (1):
- ERBB4 (erb-b2 receptor tyrosine kinase 4): IAGP from ClinVar; IAGP from OMIM; IAGP from ClinVar PMID:17576681; 3 more

Disease: amyotrophic lateral sclerosis type 19
An amyotrophic lateral sclerosis that has material basis in mutation in the ERBB4 gene on chromosome 2.
Identifier: DOID:0060210
Synonyms: ALS19; amyotrophic lateral sclerosis 19
Parent terms: is a amyotrophic lateral sclerosis
